microRNA set: mir-6128
Organism: Homo sapiens
Source: miEAA, miRBase Family precursor

microRNAs (1):
- hsa-mir-6128
